# protein localization to cilium (GO:0061512)

Organism: Caenorhabditis elegans
Source: WormEnrichr library GO Biological Process AutoRIF Predicted zscore
Set type: genes predicted for the term from their co-expression with genes already linked to it

Genes (200):
plx-2 ZC581.9 F21D12.3 scd-2 che-12 pde-4 B0198.3 unc-25 plc-1 snt-4 ptp-1 madd-4 T12A7.2 tbc-16 F07A5.4 unc-43 mks-3 flp-1 lgc-56 inpp-1 DH11.5 lim-4 acy-1 exp-2 unc-41
mapk-15 seb-3 unc-18 mpz-1 M03C11.1 glb-24 F28E10.1 cdka-1 cka-2 gbb-2 ptl-1 ubc-17 lge-1 T28D6.5 bbs-2 syd-1 ast-1 ZK287.1 nep-21 unc-80 unc-103 bbs-8 C29H12.6 abts-3 rgs-6
tyra-3 npr-18 dmsr-8 gpr-158 rhgf-1 clh-2 mig-39 mfsd-6 mgl-3 osm-5 dop-2 gpa-7 H01G02.3 unc-13 che-3 egl-2 unc-10 Y73F8A.5 daf-37 slo-1 cal-4 frpr-9 cab-1 ida-1 amt-3
dgk-5 sbt-1 sol-1 unc-14 sad-1 F54G2.1 bug-1 unc-7 gbb-1 egl-21 cpna-5 unc-104 tmem-132 aex-3 W05H12.1 shw-1 twk-17 R13H7.2 unc-86 Y54G2A.26 rga-6 ZK265.7 nrsn-1 lad-2 srsy-2
npr-2 npr-16 unc-36 nrx-1 ckr-2 unc-2 znf-474 F26E4.3 marc-5 ilcr-1 C03H5.6 F10E7.9 glr-5 pghm-1 unc-24 F21C10.3 ccb-1 apt-9 cah-2 glc-3 jip-1 kvs-3 arcp-1 kin-1 dop-5
clip-1 Y102A11A.9 qui-1 cest-19 sul-2 nep-11 che-11 dyf-1 dgk-3 W03G11.4 ric-19 unc-1 F57C7.4 kin-29 gcy-8 sipa-1 cha-1 che-2 ncx-4 frm-3 ceh-24 acy-2 slo-2 gcy-32 T06G6.3
rbf-1 unc-79 pitp-1 lntl-1 K05F1.6 pdfr-1 unc-9 kcnl-3 frm-8 lgc-4 shk-1 T28D6.4 twk-43 tbc-8 tag-180 Y9C2UA.1 mec-7 rab-3 ser-2 ptp-3 lgc-39 kcnl-1 H10E21.5 ift-139 nca-2
jnk-1 cutl-26 dgk-1 glr-1 pde-1 pll-1 trk-1 F54E4.3 cmk-1 sre-23 K02F2.5 H10D18.1 prhg-1 osm-12 kvs-2 gar-2 fmil-1 K09F5.6 lron-5 T27A10.2 F32B5.7 mec-18 Y106G6G.2 Y67A10A.7 exc-7
